Organism: Mus musculus (genes given as human orthologs)
Source: Harmonizome dataset MPO Gene-Phenotype Associations
Set type: phenotype
Association: gene-phenotype associations from phenotyping studies of knockout mice
Measurement: association by various assays depending on phenotype

Genes (32):
MYBL1, ESR2, PGR, NPY4R, NRG1, GJA1, LBH, CHUK, CSF1, CCND1, IL4, TNFRSF11A, CAV1, ANPEP, NEURL1, SIRT1, STAT5A, SOCS5, UBE3A, AREG, GSN, CSF1R, RLN1, PXMP2, ID2,
STAT6, PIN1, B4GALT1, LIF, TNFSF11, IL13, ZNF613

Gene list: abnormal mammary gland growth during pregnancy
anomaly in the extensive and rapid branching of the mammary ducts, expansion of mammary epithelium in the stroma between the ducts with or without abnormalities in nipple maturation in preparation for lactation (Mammalian Phenotype Ontology, MP_0006269)
Link: http://www.informatics.jax.org/searches/Phat.cgi?id=MP:0006269
